Organism: Homo sapiens
Source: Enrichr library HuBMAP ASCTplusB augmented 2022
Set type: marker genes of a cell type
Resource: https://hubmapconsortium.github.io/ccf-asct-reporter/

Genes (106):
- SERPINA1 (serpin family A member 1)
- PLAAT4 (phospholipase A and acyltransferase 4)
- KCNJ16 (potassium inwardly rectifying channel subfamily J member 16)
- VCAM1 (vascular cell adhesion molecule 1)
- CDC50B (cell division cycle 50 P4-ATPase accessory subunit B)
- SPNS3 (SPNS lysolipid transporter 3, sphingosine-1-phosphate (putative))
- ANPEP (alanyl aminopeptidase, membrane)
- ITGB6 (integrin subunit beta 6)
- UGT1A6 (UDP glucuronosyltransferase family 1 member A6)
- SLC2A9 (solute carrier family 2 member 9)
- KLHDC7A (kelch domain containing 7A)
- NR1H4 (nuclear receptor subfamily 1 group H member 4)
- MMP7 (matrix metallopeptidase 7)
- ADGRF1 (adhesion G protein-coupled receptor F1)
- HSD17B2 (hydroxysteroid 17-beta dehydrogenase 2)
- VNN1 (vanin 1)
- PDZK1IP1 (PDZK1 interacting protein 1)
- TMEM125 (transmembrane protein 125)
- SLC14A2 (solute carrier family 14 member 2)
- NPAP1 (nuclear pore associated protein 1)
- CRYAB (crystallin alpha B)
- CNTN3 (contactin 3)
- ACSM5 (acyl-CoA synthetase medium chain family member 5)
- RNLS (renalase, FAD dependent amine oxidase)
- CPQ (carboxypeptidase Q)
- LAD1 (ladinin 1)
- DENND2D (DENN domain containing 2D)
- PAX8 (paired box 8)
- TM4SF1 (transmembrane 4 L six family member 1)
- PLA1A (phospholipase A1 member A)
- KRT7 (keratin 7)
- IRX2 (iroquois homeobox 2)
- PDZK1 (PDZ domain containing 1)
- DDO (D-aspartate oxidase)
- HSPB2 (heat shock protein family B (small) member 2)
- SLC44A4 (solute carrier family 44 member 4)
- GBP3 (guanylate binding protein 3)
- RORC (RAR related orphan receptor C)
- RAB25 (RAB25, member RAS oncogene family)
- HNF1B (HNF1 homeobox B)
- ITGB8 (integrin subunit beta 8)
- ST14 (ST14 transmembrane serine protease matriptase)
- MYL3 (myosin light chain 3)
- CCDC198 (coiled-coil domain containing 198)
- TSPAN1 (tetraspanin 1)
- TACSTD2 (tumor associated calcium signal transducer 2)
- ADGRG1 (adhesion G protein-coupled receptor G1)
- TCN2 (transcobalamin 2)
- KL (klotho)
- UGT2B7 (UDP glucuronosyltransferase family 2 member B7)
- CLDN1 (claudin 1)
- S100A14 (S100 calcium binding protein A14)
- SH3GL3 (SH3 domain containing GRB2 like 3, endophilin A3)
- SLC17A3 (solute carrier family 17 member 3)
- TINAG (tubulointerstitial nephritis antigen)
- SLC16A12 (solute carrier family 16 member 12)
- SCNN1A (sodium channel epithelial 1 subunit alpha)
- AP1M2 (adaptor related protein complex 1 subunit mu 2)
- SLC4A11 (solute carrier family 4 member 11)
- HYAL1 (hyaluronidase 1)
- CLDN16 (claudin 16)
- FXYD2 (FXYD domain containing ion transport regulator 2)
- HABP2 (hyaluronan binding protein 2)
- PROM2 (prominin 2)
- CLDN4 (claudin 4)
- AQP1 (aquaporin 1 (Colton blood group))
- CD74 (CD74 molecule)
- TCEA3 (transcription elongation factor A3)
- SOD3 (superoxide dismutase 3)
- UGT2A3 (UDP glucuronosyltransferase family 2 member A3)
- STK32B (serine/threonine kinase 32B)
- IGFBP7 (insulin like growth factor binding protein 7)
- ITGA3 (integrin subunit alpha 3)
- MAL (mal, T cell differentiation protein (MAL blood group))
- MT1G (metallothionein 1G)
- MT1E (metallothionein 1E)
- TM4SF18 (transmembrane 4 L six family member 18)
- RAB17 (RAB17, member RAS oncogene family)
- S100A6 (S100 calcium binding protein A6)
- HKDC1 (hexokinase domain containing 1)
- SLC17A1 (solute carrier family 17 member 1)
- SLC22A2 (solute carrier family 22 member 2)
- BHMT2 (betaine--homocysteine S-methyltransferase 2)
- AKR1C3 (aldo-keto reductase family 1 member C3)
- DEFB1 (defensin beta 1)
- TNFSF10 (TNF superfamily member 10)
- CLDN10 (claudin 10)
- CBLC (Cbl proto-oncogene C)
- IL36R (interleukin 36 receptor)
- HGD (homogentisate 1,2-dioxygenase)
- TFAP2B (transcription factor AP-2 beta)
- TINAGL1 (tubulointerstitial nephritis antigen like 1)
- CDH16 (cadherin 16)
- GJB1 (gap junction protein beta 1)
- SLC3A1 (solute carrier family 3 member 1)
- SPP1 (secreted phosphoprotein 1)
- CLDN2 (claudin 2)
- VTCN1 (V-set domain containing T cell activation inhibitor 1)
- ADIRF (adipogenesis regulatory factor)
- PKHD1 (PKHD1 ciliary IPT domain containing fibrocystin/polyductin)
- EHF (ETS homologous factor)
- SGK2 (serum/glucocorticoid regulated kinase 2)
- ATP6V0A4 (ATPase H+ transporting V0 subunit a4)
- MUC1 (mucin 1, cell surface associated)
- SNRPN (small nuclear ribonucleoprotein polypeptide N)
- ELF3 (E74 like ETS transcription factor 3)

Gene list: Descending Thin Limb Cell Type 3 - Kidney
